microRNA set: 12-hydroxyheptadecatrienoic acid synthase activity (GO:0036134)
Species: Homo sapiens
Database: miEAA, GO Annotations indirect mature

microRNAs (2):
- hsa-miR-335-5p
- hsa-miR-34b-3p
